Cyclic nucleotide-gated channel subunits (CNG)
Drosophila melanogaster, FlyBase gene groups

Identifier: FBgg0001287
Parent terms: subgroup of Cyclic nucleotide-activated cation channels (ICNG); subgroup of Non-selective cation channel subunits (NSCC)

Members (4):
CG42260, CngA, CngB, Cngl
